Organism: Homo sapiens
Source: MSigDB 2026.2.Hs, GO molecular function

Members (60):
FAM81A, MECP2, SPATA18, SQSTM1, NUP153, RXRG, NCK1, ADGRL3, BLNK, NUP98, MYOZ3, FXR1, PRNP, NEAT1, UBQLN2, CIDEC, CEP112, CAPRIN1, LIAT1, SURF6, NLRP6, LGALS3, SYT1, CNP, WNK3,
MYOZ1, DDX4, NFE2L2, AR, NLRP3, DAXX, FUS, MYOZ2, MKI67, HNRNPA2B1, EDC3, FMR1, BRD3, SHISA5, CCNT1, TARDBP, CDCA2, TOP1, NLRP1, WNK1, EZH1, G3BP1, G3BP2, ZAR1, EDC4,
MAVS, SOS1, LAT, CGAS, ALKBH5, PDZD8, TP53, PGLYRP2, MSI1, CARD8

Gene set: GOMF_MOLECULAR_CONDENSATE_SCAFFOLD_ACTIVITY
molecular condensate scaffold activity
Exact source: GO:0140693
